microRNA set: positive regulation of neurotransmitter uptake (GO:0051582)
Species: Homo sapiens
Database: miEAA, GO Annotations indirect mature

microRNAs (14):
- hsa-miR-4435
- hsa-miR-4755-3p
- hsa-miR-19a-3p
- hsa-miR-193b-5p
- hsa-miR-588
- hsa-miR-19b-3p
- hsa-miR-548s
- hsa-miR-483-5p
- hsa-miR-1303
- hsa-miR-26b-5p
- hsa-miR-3187-3p
- hsa-miR-335-5p
- hsa-miR-4701-5p
- hsa-miR-181a-5p
